Gene list: PMC8566343-Table 5.Xlsx-S Notvsp up-Gene Name
Species: Homo sapiens
Database: Enrichr library Rummagene signatures
Study: PMC8566343
Set type: gene sets mined from supplementary tables of open-access papers
Resource: https://rummagene.com/

Labelled up (62):
AASS, ABAT, ACACA, ACO1, ACSM5, ADA, AGPAT2, ALB, ALDH6A1, ALDH9A1, APOB, BCKDHB, CAT, CBS, CYP3A5, DBI, DHFR, DHFR2, ERP29, ETFDH, FMO3, FTCD, GCAT, GOT2, GSTZ1,
HAAO, HOGA1, HSD17B11, HSD17B12, IDH2, KRT18, LMAN1, MGAT2, MGST1, PAICS, PGRMC1, PON2, POR, PPAT, PRPS2, PSAT1, RAB10, RDH16, RPL10A, RPL15, RPL19, RPL24, RPL27A, RPL35A, RPL8,
RPN1, RPS16, RPS2, RPS23, RPS8, SCCPDH, SDR16C5, SORD, STT3A, SULT1C3, SULT1C4, UROC1
